Organism: Homo sapiens
Source: Harmonizome dataset Pathway Commons Protein-Protein Interactions
Set type: interacting protein
Association: protein-protein associations from low-throughput or high-throughput protein-protein interaction data
Measurement: association by data aggregation

Genes (487):
ABI1, ABR, ACAP2, ACSF2, ADRM1, AGK, AGO2, ANAPC7, ANKFY1, ANXA6, ANXA9, AP1S1, AP2A1, AP2A2, AP2B1, AP2M1, AP3B1, AP3D1, AP3M1, AP3S1, APPL2, ARAF, ARAP3, ARCN1, ARF6,
ARFGEF1, ARFGEF2, ARFRP1, ARHGAP1, ARHGAP17, ARHGAP18, ARHGAP8, ARHGEF1, ARHGEF10L, ARHGEF2, ARHGEF26, ARL15, ARL2, ARL5A, ARL6IP1, ARL8B, ATG3, ATG9A, ATP6V0C, ATP6V1A, ATP6V1B2, ATP6V1C2, ATP6V1D, ATP6V1E1, ATP6V1H,
ATR, AZI2, BAIAP2, BCAP31, BIN1, BLOC1S1, BLOC1S2, BLOC1S4, BNIP1, CAB39, CALCOCO2, CALM1, CALR, CASK, CDC23, CDC42, CDC42BPB, CDC42SE2, CDIPT, CDK1, CDK11A, CDK5, CHEK1, CHMP6, CHP1,
CIB1, CISD2, CKAP5, CLASP2, CLCN7, CLN5, CLPB, CLTA, COG3, COG4, COG5, COPB1, COPB2, COPE, COPZ1, CPLX1, CSNK1D, CSNK2A2, CTSA, CUX1, DCTN2, DGKQ, DIAPH1, DNM1L, DOCK1,
DOCK5, DOP1B, DTNBP1, DUSP3, DYNC1I2, DYNC1LI1, DYNC1LI2, DYNLL1, DYNLRB1, ECSIT, EGFR, EHD1, EHD4, ELMO3, EPB41L2, EPB41L5, EPHB2, ERBB3, ERBIN, ERGIC1, ERGIC2, ERLIN2, EXOC1, EXOC2, EXOC3,
EXOC4, EXOC5, EXOC6, EXOC7, EXOC8, EXPH5, FERMT1, FGD3, FGD4, FIG4, FLII, FMR1, FNBP1L, FXR2, GADD45GIP1, GALC, GAPVD1, GBA1, GBF1, GDI2, GM2A, GNA11, GNAQ, GOLGA7, GOLIM4,
GOLPH3, GOLPH3L, GOLT1B, GOPC, GOSR1, GOSR2, GPRC5A, GRTP1, GSK3B, GTPBP1, HAUS1, HAUS3, HAX1, HGS, HIP1, HIP1R, HLA-B, HMMR, HOOK1, HOOK2, HTT, IKBKE, ILK, IRF3, IRF9,
IST1, ITPK1, JAK1, KHDRBS1, KIF11, KIF5B, KLC1, KLC2, KLC4, KNTC1, LAMP1, LAMP2, LAMTOR3, LANCL1, LEMD3, LETM1, LIN7C, LRBA, LSG1, LYN, MAD2L1, MAP1S, MAP2K2, MAP2K3, MAP2K4,
MAPK1, MAPK13, MAPK14, MAPK3, MAPK8, MAPKAPK2, MAVS, MCM2, MIB1, MOB1B, MON2, MOSPD2, MTOR, MTPAP, MVB12A, MVP, MYO6, MYOF, NAAA, NAGLU, NAPA, NAPG, NCAPG, NCSTN, NEDD1,
NEK6, NEK9, NEU1, NF1, NF2, NIBAN2, NKIRAS2, NRAS, NSF, NUDC, OPTN, OSBP, OSBPL11, OSBPL3, OSBPL8, OXSR1, PACSIN2, PCTP, PCYOX1, PDCD4, PDS5A, PDS5B, PDZD8, PGAM5, PHLDA2,
PHLDA3, PICK1, PIK3R1, PIK3R4, PITPNA, PITPNM1, PLA2G4A, PLEK2, PLEKHA1, PLEKHF2, PLIN3, PMF1, PPM1B, PPP1CA, PPP2R1B, PPP2R2A, PPT1, PRKAA1, PRKAB1, PRKAG1, PRKAR2A, PRKDC, PSAP, PSEN1, PTK2,
PTK2B, PTP4A1, PTPN1, PTPN6, PTPN9, RAB13, RAB18, RAB1A, RAB1B, RAB20, RAB21, RAB25, RAB2A, RAB35, RAB3GAP2, RAB43, RAB5A, RAB5B, RAB7A, RAB8A, RAB9A, RABL2A, RAC1, RALA, RALB,
RANBP1, RANGAP1, RAP1A, RAP1GDS1, RAP2B, RB1, RBBP5, RBX1, REPS1, RHEB, RHOA, RHOF, RHOG, RHOQ, RHOT1, RHOT2, RIC8A, RIN1, RINT1, RMND1, ROCK1, RPS6KA1, RPS6KA3, RPS6KA4, RPS6KA5,
RRAS, RRAS2, RSU1, RUFY1, SACM1L, SCAMP1, SCAMP2, SCAMP3, SCAMP4, SCARB2, SCFD2, SCYL1, SDF4, SEC22B, SEC31A, SEC61A1, SEC61B, SEC61G, SEL1L, SELENBP1, SEPTIN10, SEPTIN11, SEPTIN2, SEPTIN7, SEPTIN8,
SEPTIN9, SFN, SFT2D2, SGK3, SH2D3A, SH3BP1, SH3GL2, SH3GLB1, SH3GLB2, SHD, SIGMAR1, SKP1, SLC30A9, SMAD2, SMAD4, SMC1A, SMC3, SMC4, SNAP23, SNAP29, SNAPIN, SNF8, SNTB2, SNX1, SNX12,
SNX13, SNX14, SNX15, SNX17, SNX2, SNX27, SNX3, SNX4, SNX5, SNX6, SNX7, SNX8, SNX9, SPC25, STAM, STARD7, STAT1, STAT3, STAT5A, STAT5B, STAT6, STEAP3, STK38, STK39, STOML2,
STX12, STX17, STX18, STX3, STX4, STX5, STX7, STXBP2, STXBP3, SYK, SYNJ2BP, TAGLN2, TANK, TAOK1, TAOK3, TAP1, TAP2, TBC1D1, TBC1D10B, TBC1D15, TBC1D17, TBC1D4, TBC1D9B, TBK1, TBKBP1,
TELO2, TGFBRAP1, TJP2, TLN1, TM9SF1, TMED1, TNFAIP8, TNK1, TRAF2, TRAPPC3, TRAPPC4, TRAPPC5, TRIM28, TSC1, TSG101, TTC19, TTI1, TUBGCP2, TXLNA, UBC, UNC93B1, URGCP, USE1, USO1, USP9X,
VAC14, VAMP3, VAPA, VAPB, VASP, VPS11, VPS16, VPS18, VPS25, VPS26A, VPS28, VPS29, VPS33A, VPS33B, VPS35, VPS36, VPS37B, VPS39, VPS45, VPS51, VPS52, VRK1, VTA1, WASH2P, WASHC4,
WASHC5, WDFY1, WDFY3, WLS, XPO4, XPO7, XPOT, YIF1A, YKT6, ZFPL1, ZW10, ZWILCH

Gene set: CDC42BPG
CDC42 binding protein kinase gamma (DMPK-like).  (NCBI Entrez Gene Database, 55561)
Link: http://www.ncbi.nlm.nih.gov/gene/55561
